microRNA: mmu-miR-470-3p
Species: Mus musculus
Database: DIANA-TarBase v9

Targets supported by HITS-CLIP (1):
Ash1l
